Organism: Mus musculus
Source: CellMarker 2.0
Tissue: Ganglion cell layer of retina
Condition: normal

Marker genes (1):
- Pax6 (paired box 6): experiment (PMID 27679853)

Cell type: Retinal ganglion cell, Ganglion cell layer of retina
Cell Ontology: CL:0000740
Papers: Soluble Adenylyl Cyclase Is Required for Retinal Ganglion Cell and Photoreceptor Differentiation. Investigative ophthalmology & visual science 2016 (PMID 27679853)
